# Hepatitis D

Organism: Homo sapiens
Source: Enrichr library Jensen DISEASES
Set type: genes associated with a disease
Resource: http://diseases.jensenlab.org/

Genes (9):
SLC35A2, IFNA17, IFNE, CD40LG, SLC10A1, IFT81, IFNA2, HBE1, CYP2D6
